Organism: Homo sapiens
Source: MSigDB 2026.2.Hs, GO cellular component

Members (169):
TUBG1, HAUS7, ARHGEF7, SKA1, SMC3, TPR, HAUS6, GEM, OR2A4, TUBB, RTRAF, CDC14B, NIN, MAPKBP1, CENPE, TUBB2B, DPYSL2, RPS3, KATNAL1, YPEL5, HECW2, ANAPC7, RCC2, RAE1, CDK1,
NUDC, ESPL1, TACC3, FLCN, TUBB1, PRC1, PKP4, NSMCE1, STAG2, GIT1, KATNA1, KIF22, EML3, KAT2B, CKAP2, CDC42, HEPACAM2, TADA2A, KNSTRN, CDC27, IKBKG, AAAS, PKHD1, BCCIP, TUBB3,
MAPK1, MAD1L1, KLHL4, CDK5RAP2, SPOUT1, MAK, SACK1D, KIF20A, BIRC6, AURKA, SMC6, NCOR1, RMDN1, HAUS3, RACGAP1, ECT2, CAPG, PLK1, HAUS8, EFHC1, CCSAP, HSF1, RMDN2, NUMA1, ZZZ3,
USP44, MAP4, TBL1X, CUL3, ASPM, STAG1, CAMSAP1, RMDN3, MAPRE1, CLTB, DYNLT3, AURKB, NUSAP1, NEDD9, KIF20B, YEATS2, CDC14C, MISP, DCDC1, NUP62, EML1, CLASP2, DCDC2, DR1, MAD2L1,
MBIP, TUBB2A, MAP9, TADA3, SIRT2, PKD2, CLTA, HAUS2, SHCBP1, KIF18B, KIF23, KAT5, CDC7, HAUS1, SPAG5, MAP1S, KIFC1, AGBL5, KATNBL1, TUBB4A, MAP10, CCDC117, FAM161A, KIF11, CLASP1,
TBCK, NUDCD2, SKA3, TPX2, TRAPPC14, LSM14A, IK, TUBB8, CDC16, GPSM2, EPB41, DLGAP5, PARP4, MAPRE3, HDAC3, KLHL22, KIF18A, CKAP5, EML4, CKAP2L, LIMK2, NEIL2, DIAPH1, SMC1A, CTTN,
DYNLL1, ATAT1, TPPP, WNK1, HAUS5, SGF29, HAUS4, CEP295, HNRNPU, CLTC, KAT14, KAT2A, GOLGA2, TBL1XR1, WDR5, TNKS, CDC14A, EML2, CNTRL

Gene set: GOCC_MITOTIC_SPINDLE
mitotic spindle
Exact source: GO:0072686
